sensory organ boundary specification (GO:0008052)
Mus musculus, miEAA, GO Annotations indirect mature

microRNAs (7):
mmu-miR-1195 mmu-miR-3082-5p mmu-miR-3089-5p mmu-miR-539-5p mmu-miR-665-3p mmu-miR-759 mmu-miR-804
